GO term: negative regulation of metanephric glomerular mesangial cell proliferation
Species: Rattus norvegicus
Database: Gene Ontology annotations
Description: Any process that decreases the frequency, rate or extent of metanephric glomerular mesangial cell proliferation.
Identifier: GO:0072302
Parent terms: is a negative regulation of glomerular mesangial cell proliferation; is a regulation of metanephric glomerular mesangial cell proliferation
Regulates: negatively regulates metanephric glomerular mesangial cell proliferation involved in metanephros development
Aspect: biological process
Evidence codes: ISO sequence orthology; ISS sequence or structural similarity

Genes annotated directly (1):
- Wt1 (WT1 transcription factor): involved in, ISS; ISO
